Organism: Mus musculus
Source: Gene Ontology annotations
Aspect: biological process
Evidence codes: IDA direct assay; IEA electronic annotation; IMP mutant phenotype; ISO sequence orthology; ISS sequence or structural similarity

Genes annotated directly (8):
- Alb (albumin): involved in, ISS; IEA; ISO
- Bok (BCL2-related ovarian killer): involved in, IMP PMID:27098698
- Fzd9 (frizzled class receptor 9): involved in, ISS
- Got1 (glutamic-oxaloacetic transaminase 1, soluble): involved in, ISO; IEA
- Hsh2d (hematopoietic SH2 domain containing): acts upstream of or within, IDA PMID:15569688
- Ngfr (nerve growth factor receptor (TNFR superfamily, member 16)): involved in, ISO
- Rbfox2 (RNA binding protein, fox-1 homolog (C. elegans) 2): involved in, ISO; IEA
- Src (src proto-oncogene, non-receptor tyrosine kinase): involved in, IEA; ISO

GO term: negative regulation of mitochondrial depolarization
Any process that stops, prevents, or reduces the frequency, rate or extent of the change in the membrane potential of the mitochondria from negative to positive.
Identifier: GO:0051902
Synonyms: down regulation of mitochondrial depolarization; down-regulation of mitochondrial depolarization; downregulation of mitochondrial depolarization
Parent terms: is a regulation of mitochondrial depolarization; is a negative regulation of membrane depolarization
Regulates: negatively regulates mitochondrial depolarization
